# positive regulation of saliva secretion

Organism: Rattus norvegicus
Source: Gene Ontology annotations
Aspect: biological process
Evidence codes: ISO sequence orthology; ISS sequence or structural similarity

Any process that activates or increases the frequency, rate or extent of the regulated release of saliva.

Genes annotated directly (4):
- Ppp3ca (protein phosphatase 3 catalytic subunit alpha): involved in, ISS; ISO
- Aqp1 (aquaporin 1): involved in, ISS; ISO
- Tac4 (tachykinin precursor 4): acts upstream of or within, ISO
- Negr1 (neuronal growth regulator 1): acts upstream of or within, ISO

Identifier: GO:0046878
Synonyms: up regulation of saliva secretion; up-regulation of saliva secretion; upregulation of saliva secretion
Parent terms: is a regulation of saliva secretion; is a positive regulation of secretion; is a positive regulation of digestive system process
Regulates: positively regulates saliva secretion
